Organism: Danio rerio
Source: Gene Ontology annotations
Aspect: biological process
Evidence codes: IBA biological aspect of ancestor; IEA electronic annotation

Genes annotated directly (2):
- frrs1l (ferric chelate reductase 1 like): involved in, IEA; IBA
- si:cabz01007794.1 (si:cabz01007794.1): involved in, IEA

GO term: regulation of glutamate receptor signaling pathway
Any process that modulates the frequency, rate or extent of glutamate receptor signaling pathway.
Identifier: GO:1900449
Synonyms: regulation of glutamate signaling pathway; regulation of glutamate signalling pathway
Parent terms: is a regulation of signal transduction
Regulates: regulates glutamate receptor signaling pathway
